# regulatory ncRNA-mediated gene silencing

Organism: Candida tropicalis MYA-3404
Source: Gene Ontology annotations
Aspect: biological process
Evidence codes: IEA electronic annotation

A process in which an regulatory non-coding RNA molecule reduces expression of target genes. This can occur pre-transcriptionally by assembly of heterochromatin and prevention of transcription or co- or post-transcriptionally by targeting RNAs for degradation or by interfering with splicing or translation. This process starts once the inhibitory RNA molecule has been transcribed, and includes processing of the RNA such as cleavage, modifications, transport from the nucleus to the cytoplasm, loading onto the RISC complex, and the effect on transcription or translation.

Genes annotated directly (1):
- CTRG_05913 (uncharacterized protein): acts upstream of or within, IEA

Further genes annotated to more specific terms (2):
AGO1, DCR1

Identifier: GO:0031047
Synonyms: RNA-dependent gene silencing
Parent terms: is a negative regulation of gene expression
Child terms with annotated genes: regulatory ncRNA-mediated post-transcriptional gene silencing (2); regulatory ncRNA processing (1)
